Gene set: SK-MM-2
Species: Homo sapiens
Database: Enrichr library DepMap WG CRISPR Screens Broad CellLines 2019
Set type: genes whose CRISPR knockout reduces the fitness of a cancer cell line
Resource: https://depmap.org/

Genes (414):
ATP1B3, INS, ROCK1, DYRK1A, ALAS1, YIPF5, CHLSN, E2F1, ALG8, UBE2G2, DDIT3, CSDE1, BTF3, ALG3, TAF5L, KRTAP4-7, BTAF1, SLX9, IPPK, ERN1, COXFA4, NDUFA10, ALG12, NIPBL, ZBTB7A,
PRKAR1A, SMARCD1, CASZ1, MAEA, LEO1, GTF2I, GOLGA8R, MTA2, USP17L5, TRABD, IFNLR1, NDUFC2, UBXN7, CIROZ, NDUFS8, BRD9, TFAP4, NRBF2, HERPUD1, ZNF506, BCL2, APC, IRF2BP2, ABHD17A, COX10,
SLC52A1, DLST, MCRIP2, USE1, PNKD, PMM2, RBM33, SCRT1, UBE2J1, DMXL1, MRPL37, MEN1, C17orf58, TIGD1, PRAMEF17, LGALS3BP, HCRTR1, TAF13, WDR83OS, TMEM69, COX6A2, CAB39, RBM15, CDYL, WBP1L,
IGF1R, ITPK1, LST1, OR2A1, CNPY2, NDUFB3, PRDM1, RPS10, YWHAZ, CUL7, SERINC4, FURIN, CARM1, UPF3A, ODR4, SPDYE1, KMT5A, COG7, NDUFB2, C19orf25, ARSA, USP50, VPS54, KLHL40, SLC3A2,
ARID2, OSBP, METTL5, PTAR1, DIDO1, DOLPP1, ACD, TAF3, KPNA6, ZC3H4, SLC2A1, MEAF6, TMEM97, TSC2, SLC16A5, NDUFB9, UFC1, SNRPA, GON4L, DHX38, RFC1, C8orf33, SLC9D1, GPATCH1, SLC35G6,
KRT18, TMEM82, DNAJA1, ZBED11, RAB26, PRAMEF5, XYLT2, SYVN1, OAZ1, REXO2, CLCC1, SCYL1, RBM12, VPS36, PTTG1, H2AC18, DGCR8, TADA2B, DPM3, PNISR, NUP37, BPTF, PIK3CA, CAD, VPS16,
DDRGK1, TVP23C, AAAS, GPR137, SLC25A22, NFYA, MT2A, COX4I1, TMEM41B, ATXN7L3, PRR22, MRPL44, KMT2A, BRD8, CEP350, MED27, GFPT1, NDUFA9, MOK, MED31, DPM1, TEPSIN, COA3, PAICS, TRMT10C,
SMCHD1, TAF1A, DLD, YJEFN3, SMAD7, NDUFB7, ACTR5, FSAF1, PTP4A2, MICOS13, UGT2B11, NFU1, PAGR1, BCCIP, OR8A1, OGDH, ATIC, DPPA5, KHDC4, TRIM49C, CHTOP, MED16, DNAJB11, PRPF39, LIAS,
GOLGA6L6, OST4, IRS2, KBTBD2, ATP5PO, MPDU1, LTBP3, UQCR10, EP300, ACLY, THAP3, MBNL1, NDUFC1, LCN10, SMG8, PDCD10, API5, VPS39, TM7SF2, UMPS, AUP1, MAPK15, GPHRA, CCM2, TAF6L,
TPM4, ATP5MG, SUPT7L, VPS8, UBE2Q1, TSLIG1, ATP5F1A, MAPK6, YPEL1, CSNK2A1, SMARCA4, TAF12, PAPOLA, NUP58, GCSH, PRAM1, ARHGAP45, NDUFAF7, SLC20A1, COX11, ASH2L, FOXL2, EPC2, CCDC78, ELOF1,
ELOA, CDV3, TBP, SMARCA5, CKS1B, MED15, ZNF335, MEX3A, ATP5PF, CBFB, MYO18A, RFK, TWF1, SAP130, TRAPPC2L, WDR48, PTMA, TADA1, CTC1, MED24, POU2AF1, BET1, NDUFA5, NDUFS1, GLS,
CSNK2A3, CEP55, SUPT20H, ADSS2, SLC38A2, SLC33A1, ALG9, SMARCC1, POMP, SLMAP, ENSA, ALG6, NKX2-5, COG6, HDAC1, H2BC15, ATP5PB, WDR59, OR7G2, AZIN1, BORCS8, SCO1, CYFIP1, EGLN2, CIT,
CS, KPNA2, COX6A1, IKZF3, FAM219A, COA5, CRAMP1, UGP2, ATP5MC1, SIVA1, ZFP57, TSC22D2, DNMT1, WDR54, STX4, SLC35G3, UBFD1, PI4KB, DERL2, NDUFV2, FPGS, XBP1, UCHL5, OVCA2, TMEM240,
DHX29, OR7G3, SDHAF1, TRNAU1AP, LINC02875, DROSHA, ERLEC1, NDUFS3, TMEM167A, H2BC3, TRNP1, ACTG1, MAPKAP1, CPD, CARD11, GNPNAT1, TP53I3, ZC3H13, PLEKHN1, CTAGE9, DDN, IRF4, SGPP1, RPL13A, TMEM242,
PRSS50, GABPB1, EXOC2, SUDS3, NDUFV1, DDX19B, YBX3, LIPT1, PDCD6IP, KRTAP10-9, SRM, ABCB10, FDX1, EFR3A, MZF1, EIF2AK3, SUZ12, SREK1, CYP4F11, ATP13A1, IKBKB, RNF103, COX19, TCF3, MRPL51,
EED, LCE1E, NAMPT, H3-3B, SCAF1, YWHAG, ABCG1, H1-4, NMNAT1, ATP6V0D1, UXS1, ABT1, HSD11B1L, MED23, VPS72, HNRNPA0, MCRS1, SYNCRIP, H2BC10, ALG5, RAB18, SET, ATP2C1, DPPA2, SMAGP,
DOT1L, CPAP, PSMD9, ASCL5, PFAS, PTP4A1, NSRP1, SP9, CHKA, GTF2F1, ANKS6, COX6B1, ZFTRAF1, ASF1B
